# Human cosavirus D VP2

Organism: Homo sapiens
Source: Enrichr library Virus-Host PPI P-HIPSTer 2020
Set type: human proteins that interact, or are predicted to interact, with a virus or viral protein
Resource: http://phipster.org/

Genes (29):
ELAVL1, CSNK2A1, SRC, CFHR5, MASP2, PFAS, CSMD1, ATP1B1, CSMD2, CD46, SELE, NPM1, BAG3, APP, SEZ6L2, ICAM1, STAT1, CFHR4, SVEP1, VCAM1, CD55, ATM, FN1, GRB2, STAT3,
C4BPA, CSMD3, SELP, HSPA5
